Severe intellectual disability-corpus callosum agenesis-facial dysmorphism-cerebellar ataxia syndrome ORPHA:466688
Homo sapiens, Enrichr library Orphanet Augmented 2021

Set type: genes associated with a disease
Resource: http://www.orphadata.org/

Genes (101):
ADAMTS12, ADAMTS9, ADAMTSL1, ADGRL4, ANGPTL2, ANK2, APBA1, ARMCX1, ARMCX4, BACE1, BGN, BMPR2, CACNA2D1, CADM3, CDH11, CDH13, CDR1, CLIP3, CNRIP1, COL11A1, COL1A2, COL4A1, COL4A2, CORO2B, CRMP1,
DAAM2, DCLK1, DDR2, DENND2A, DGKI, DKK3, DLC1, DNAAF9, DOK5, DPYSL3, DST, EDNRB, FBN1, FBXL7, FGF1, FGF14, FGFR1, FLRT2, FMNL2, FN1, FRMD4A, GJA1, HECW2, ITSN1, JAM2,
KCNMA1, KIAA1549L, KIAA1755, LAMA4, LDB2, LHFPL6, LRCH2, LSAMP, MMP16, MMP2, NALF1, NAV1, NAV3, NCKAP5, NES, NTM, PCDH18, PCDHGB6, PCDHGB7, PCDHGC3, PCDHGC5, PDE1C, PDGFRA, PDZRN3, PEAK1,
PHLDB1, PRICKLE2, PRRX1, PTN, RGS4, RHOJ, RUNX1T1, SASH1, SDC3, SEMA5A, SFRP1, SGIP1, SHC3, SHROOM4, SLIT2, SLIT3, SPARC, STARD13, TCEAL7, TEK, THBS2, THY1, TTC28, ZFHX4, ZNF521,
ZNF532
